# EBF3 (EBF transcription factor 3) (part 1 of 4)

Organism: Homo sapiens
Source: UniBind robust binding sites
Method: ChIP-seq peaks with a well-placed motif match, within 1000 bases of a transcription start site; from most of the collection's experiments

Genes with a site, most supported first (11239):
MTND2P28, MTND1P23, LINC01409, ENSG00000291215, ENSG00000272438, NOC2L, ISG15, C1orf159, UBE2J2, ENSG00000230415, TAS1R3, AURKAIP1, CCNL2, MRPL20-AS1, ATAD3B, ATAD3A, SSU72, SSU72-AS1, GNB1, TMEM52, PRKCZ, PRKCZ-DT, FAAP20, AL589739.1, MORN1,
RER1, PEX10, TNFRSF14, ENSG00000289610, MEGF6, WRAP73, TP73, CEP104, DFFB, LINC01134, ENSG00000289893, KCNAB2, NPHP4, ICMT, ICMT-DT, ACOT7, PLEKHG5, NOL9, TAS1R1, THAP3, DNAJC11, CAMTA1, ENSG00000237436, ENSG00000237728, VAMP3,
ENSG00000270330, PARK7, SLC45A1, RNU6-304P, H6PD, SPSB1, LINC02606, PIK3CD-AS2, CLSTN1, LZIC, NMNAT1, AL357140.2, UBE4B, KIF1B, AL139424.3, PGD, CENPS, CENPS-CORT, AL139424.1, DFFA, CASZ1, SRM, EXOSC10, ENSG00000230337, MTOR,
UBIAD1, DISP3, FBXO6, AGTRAP, ENSG00000278852, NPPA, ENSG00000275915, PLOD1, MFN2, AL096840.2, TNFRSF1B, MIR7846, VPS13D, KAZN, TMEM51, ENSG00000278480, ENSG00000235084, ENSG00000237301, PLEKHM2, ENSG00000224459, FBLIM1, ENSG00000270620, HSPB7, EPHA2, ENSG00000227959,
CPLANE2, FBXO42, NECAP2, CROCCP3, ENSG00000186301, CROCCP2, ENSG00000236698, BX284668.6, ENSG00000290122, CROCC, MFAP2, AL049569.1, ENSG00000288636, RCC2, ENSG00000290096, ALDH4A1, UBR4, EMC1-AS1, MRTO4, EMC1, SLC66A1, AKR7A2, ENSG00000240490, ENSG00000158747, MICOS10,
MICOS10-DT, ENSG00000270136, TMCO4, ENSG00000284710, VWA5B1, LOC124903871, CAMK2N1, ENSG00000289402, MUL1, MIR6084, DDOST, SH2D5, AL663074.1, EIF4G3, AL031005.2, NBPF3, USP48, LINC00339, LINC01635, ENSG00000289694, CDC42, ENSG00000285752, ENSG00000234397, ZBTB40, MIR4253,
KDM1A, TEX46, ENSG00000289014, HNRNPR, ZNF436, ZNF436-AS1, E2F2, MDS2, RPL11, PITHD1, ELOA-AS1, LYPLA2, GALE, HMGCL, FUCA1, PNRC2, ENSG00000215905, MYOM3, IFNLR1, STPG1, NIPAL3, ENSG00000288982, CLIC4, ENSG00000284657, TMEM50A,
MAN1C1, AUNIP, AL033528.2, STMN1, MIR3917, PAFAH2, EXTL1, PDIK1L, ZNF593, CEP85, CRYBG2, DHDDS, HMGN2, LOC124904769, ENSG00000289452, ARID1A, AL512408.1, ENSG00000290006, PIGV, GPATCH3, TENT5B, SLC9A1, WDTC1, ENSG00000224311, TMEM222,
MAP3K6, ENSG00000231207, WASF2, AL445490.1, IFI6, FAM76A, AL020997.5, STX12, AL020997.2, RPA2, PTAFR, ATP5IF1, ENSG00000290123, AL353622.2, SESN2, PHACTR4, RCC1, ENSG00000279443, RAB42, GMEB1, YTHDF2, ENSG00000277916, SRSF4, MECR, AC092265.1,
AL645944.2, ENSG00000231251, MATN1-AS1, LINC01778, PUM1, SERINC2, HCRTR1, AL136115.3, KHDRBS1, TMEM39B, AL445248.1, TXLNA, CCDC28B, MTMR9LP, ENSG00000290045, HDAC1, MARCKSL1, BSDC1, RBBP4, TSLIG1, SYNC, NHSL3, S100PBP, YARS1, FNDC5,
AK2, AZIN2, TRIM62, PHC2, ENSG00000233246, HSPD1P14, GPR199P, TMEM35B, ENSG00000284773, ZMYM6, ZMYM1, ENSG00000271741, SFPQ, ZMYM4, CLSPN, AGO1, AGO3, AL139286.2, TEKT2, LOC100128093, ADPRS, THRAP3, MNMIP1, STK40, LSM10,
OSCP1, CSF3R, SNIP1, DNALI1, ENSG00000237749, AIRIM, MANEAL, YRDC, C1orf122, MTF1, ENSG00000230955, INPP5B, SF3A3, UTP11, RRAGC, RRAGC-DT, MYCBP, ENSG00000273637, MACF1, PABPC4, NT5C1A, TRIT1, MYCL, MFSD2A, ENSG00000228477,
CAP1, RLF, COL9A2, ENSG00000213172, ZFP69B, ZFP69B-DT, EXO5, ENSG00000238287, ZNF684, NFYC, ENSG00000272145, AC093151.8, ENSG00000213987, LOC124904158, ENSG00000204060, ENSG00000287587, FOXJ3, RIMKLA, ZMYND12, PPCS, CCDC30, YBX1, ENSG00000285728, P3H1, ERMAP,
SVBP, ENSG00000288955, RNU6-880P, AL139289.3, CDC20, CDC20-DT, ELOVL1, ENSG00000288772, HYI, HYI-AS1, KDM4A, ENSG00000284989, ENSG00000236200, IPO13, ENSG00000288573, CCDC24, SLC6A9, LOC107984948, DMAP1, TMEM53, ARMH1, RNU5F-1, RNU5D-1, KIF2C, PLK3,
RNU5E-6P, PTCH2, ENSG00000226499, EIF2B3, UROD, HECTD3, LINC01144, TOE1, MUTYH, TESK2, ENSG00000288208, MMACHC, CCDC163, PRDX1, AKR1A1, TMEM69, KLHL27, PIK3R3, P3R3URF, P3R3URF-PIK3R3, POMGNT1, LURAP1, NSUN4, ENSG00000225779, ATPAF1,
EFCAB14, TRABD2B, ENSG00000291246, SPATA6, ELAVL4, RNF11, LINC01562, TTC39A, OSBPL9, KTI12, AL445685.1, ENSG00000285839, TXNDC12, BTF3L4, ZFYVE9, CC2D1B, AL513218.2, TUT4, GPX7, COA7, ZYG11A, ENSG00000265815, AL445183.1, CPT2, CZIB,
CZIB-DT, MAGOH, MAGOH-DT, ENSG00000230138, NDC1, YIPF1, IFT25, LRRC42, TCEANC2, TMEM59, MIR4781, MRPL37, CYB5R5, ACOT11, FAM151A, USP24, ENSG00000260971, OMA1, AL035411.3, MYSM1, LOC101926907, ENSG00000290013, LINC02777, ENSG00000237352, AL592431.2,
AL592431.1, FGGY, HSD52, CYP2J2, NFIA, PATJ, ENSG00000271200, USP1, DOCK7, DOCK7-DT, ATG4C, LINC00466, PGM1, ENSG00000228056, CACHD1, MIR4794, ENSG00000233877, JAK1, ENSG00000288804, AK4, LEPR, LEPROT, PDE4B, DNAI4, MIER1,
ENSG00000289394, SLC35D1, RNU6-586P, SERBP1, GNG12-AS1, WLS, DEPDC1, DEPDC1-AS1, LRRC40, SRSF11, ANKRD13C, ANKRD13C-DT, CTH, ENSG00000271618, LRRIQ3, FPGT, FPGT-TNNI3K, CRYZ, TYW3, ACADM, ENSG00000230863, ST6GALNAC3, AK5, ZZZ3, USP33,
FUBP1, GIPC2, PTGFR, TTLL7, PRKACB, ENSG00000271576, SAMD13, CTBS, ENSG00000284882, ENSG00000289881, DNAI3, C1orf52, BCL10, ENSG00000223653, AC092807.3, SH3GLB1, CLCA4-AS1, HS2ST1, PKN2, PKN2-AS1, LRRC8B, AL596214.1, ZNF644, HFM1, CDC7,
BTBD8, ACTBP12, RPAP2, GLMN, EVI5, RPL5, DIPK1A, ENSG00000289544, MTF2, FNBP1L, ENSG00000224093, BCAR3, AL049796.1, GCLM, SLC44A3-AS1, CNN3, DPYD, MIR137HG, SNX7, PLPPR5, PLPPR4, SLC71A1, ENSG00000288826, DBT, ENSG00000230287,
RTCA, ENSG00000224616, CDC14A, AC104457.2, GPR88, EXTL2, AC104506.1, DPH5, DPH5-DT, OLFM3, RNPC3, RNPC3-DT, ENSG00000237460, MIR7852, EEIG2, PRPF38B, ENSG00000290126, STXBP3, GPSM2, WDR47, TAF13, AL356488.2, SCARNA2, CFAP276, PSRC1,
SORT1, CYB561D1, GNAI3, ENSG00000290117, AMPD2, GNAT2, GSTM4, GSTM2, CSF1, AHCYL1, STRIP1, LOC105378895, RBM15, RBM15-AS1, LAMTOR5, LAMTOR5-AS1, KCNA2, LRIF1, AL360270.3, CEPT1, DRAM2, CIMAP3, WDR77, ATP5PB, INKA2,
INKA2-AS1, DDX20, LOC101928718, CTTNBP2NL, WNT2B, ST7L, CAPZA1, RHOC, ENSG00000224167, SLC16A1, ENSG00000226419, PHTF1, DCLRE1B, AP4B1, HIPK1, HIPK1-AS1, OLFML3, Y_RNA, TRIM33, TSPAN2, LOC112268234, ENSG00000274468, ATP1A1-AS1, LINC01762, AL390066.1,
ENSG00000177173, CD58, IGSF3, MIR942, VTCN1, TENT5C, TENT5C-DT, WDR3, GDAP2, WARS2, WARS2-AS1, PHGDH, ZNF697, SEC22B, ENSG00000274642, NBPF8, ENSG00000226067, ENSG00000281741, RNVU1-15, RNVU1-26, RNVU1-28, LINC01145, ENSG00000281571, RNVU1-14, AC245014.3,
AC245014.1, NBPF20, RNVU1-31, GPHRA, NBPF25P, NUDT17, PIAS3, ANKRD35, LIX1L, AC243547.2, TXNIP, HJV, LOC124904613, ENSG00000291242, PRKAB2, ENSG00000180867, AC242426.2, CHD1L, ACP6, NBPF11, RNVU1-27, ENSG00000274265, ENSG00000289614, ENSG00000206828, LINC00869,
H3C13, BOLA1, OTUD7B, VPS45, ENSG00000285184, PLEKHO1, APH1A, C1orf54, PRPF3, RPRD2, FALEC, ADAMTSL4, ENSG00000203804, ENSG00000289457, RN7SL600P, ENSA, LOC112268239, ARNT, SETDB1, AL590133.1, C1orf56, SEMA6C, ENSG00000289288, PIP5K1A, PSMD4,
ZNF687, ZNF687-AS1, RN7SL444P, PI4KB, AL391069.3, RFX5, RFX5-AS1, CGN, LOC124900437, CELF3, MRPL9, OAZ3, AL450992.1, S100A4, S100A3, S100A2, CHTOP, ENSG00000271853, AL162258.2, SNAPIN, INTS3, SLC27A3, GATAD2B, LOC101928059, DENND4B,
ENSG00000289935, SLC39A1, AL358472.4, JTB, JTB-DT, UBAP2L, LTAP1, ATP8B2, UBE2Q1, ADAR, KCNN3, PMVK, AL451085.1, PYGO2, ENSG00000271380, FLAD1, ADAM15, SLC50A1, DPM3, MUC1, THBS3-AS1, MIR92B, THBS3, ENTREP3, CLK2,
RUSC1, RUSC1-AS1, DAP3, YY1AP1, ENSG00000203761, GON4L, SYT11, RIT1, KHDC4, RXFP4, SSR2, LOC105371729, LAMTOR2, UBQLN4, LMNA, PMF1, PMF1-BGLAP, TMEM79, SMG5, GLMP, TSACC, CCT3, RHBG, MIR9-1HG, MEF2D,
IQGAP3, NES, AL590666.4, AL590666.3, MRPL24, PRCC, NTRK1, INSRR, MIR765, ARHGEF11, KRT8P45, ETV3, AIM2, CADM3, DUSP23, SNHG28, LOC124904434, ENSG00000290105, TAGLN2, IGSF9, PIGM, KCNJ9, COPA, NCSTN, VANGL2,
USF1, ENSG00000289121, KLHDC9, PFDN2, NIT1, USP21, AL590714.1, B4GALT3, MPZ, CFAP126, ENSG00000288670, ENSG00000289141, AL592295.4, AL592295.5, DUSP12, ATF6, ATF6-DT, OLFML2B, UAP1, ENSG00000259788, DDR2, PBX1-AS1, RXRG, MGST3, ALDH9A1,
ENSG00000215838, POGK, TADA1, LINC01363, CD247, ADCY10, MPC2, DCAF6, TIPRL, SFT2D2, DPT, ATP1B1, CCDC181, SLC19A2, Z99572.1, FIRRM, METTL18, SCYL3, KIFAP3, GORAB, GORAB-AS1, PRRC2C, MIR199A2, ENSG00000230630, SUCO,
PRDX6, PRDX6-AS1, ANKRD45, ENSG00000285777, KLHL20, DARS2, CENPL, ZBTB37, GAS5, RC3H1, RC3H1-DT, RABGAP1L, RABGAP1L-AS1, CACYBP, LOC105371622, MRPS14, TNR, COP1, ENSG00000236021, ASTN1, CRYZL2P, RASAL2, RASAL2-AS1, C1orf220, ENSG00000289432,
FAM20B, SOAT1, TOR1AIP1, AL353708.3, CEP350, AL353708.1, QSOX1, XPR1, IER5, ENSG00000289589, AL358393.1, GLUL, NPL, LAMC1, SMG7, SMG7-AS1, RGL1, ARPC5, C1orf21, C1orf21-DT, AL078645.1, EDEM3, NIBAN1, SWT1, TRMT1L,
GS1-204I12.4, TPR, ODR4, BRINP3, BRINP3-DT, RO60, UCHL5, CDC73, KCNT2, ASPM, ZNF281, TMEM9, TNNT2, TNNI1, PHLDA3, CSRP1, NAV1, IPO9, IPO9-AS1, SHISA4, RNPEP, ARL8A, PTPRVP, UBE2T, PPP1R12B,
ENSG00000228288, AC098934.4, ACTG1P25, ENSG00000291234, KLHL12, PPFIA4, LINC01353, ATP2B4, SNRPE, AL592146.2, ETNK2, GOLT1A, PLEKHA6, PPP1R15B, ENSG00000288934, PIK3C2B, MDM4, LRRN2, RPL13AP11, DSTYK, TMCC2, ELK4, SLC45A3, NUCKS1, RAB29,
AC119673.1, AVPR1B, AVPR1B-DT, RUMY1, SRGAP2, EIF2D, DYRK3, DYRK3-AS1, ENSG00000271680, PFKFB2, YOD1, PLXNA2, ENSG00000226843, SERTAD4, HHAT, RNU5A-8P, KCNH1, ENSG00000234233, RCOR3, LINC00467, ENSG00000287033, NEK2, NEK2-DT, LPGAT1, LPGAT1-AS1,
AC092803.1, AC092803.4, ATF3, BATF3, NSL1, TATDN3, VASH2, ANGEL2, RPS6KC1, RPL31P13, PROX1, PROX1-AS1, PTPN14, KCTD3, ESRRG, ENSG00000286775, TGFB2, ENSG00000232480, ENSG00000228536, MARK1, MTARC2, MTARC1, ENSG00000286231, LINC02817, ENSG00000227925,
AL513314.1, TAF1A, TAF1A-AS1, MIA3, BROX, AIDA, LOC105372984, DISP1, SUSD4, CAPN2, TP53BP2, ENSG00000288999, DEGS1, NVL, DNAH14, LBR, ENAH, ENSG00000289602, SRP9, AL591895.1, TMEM63A, PYCR2, ENSG00000255835, LEFTY2, SDE2,
ENSG00000289341, LINC01703, LIN9, LOC124904530, CDC42BPA, ENSG00000237193, ZNF678, SNAP47, JMJD4, C1orf35, MRPL55, GUK1, IBA57, IBA57-DT, TRIM11, AL139288.1, TRIM17, H2AC25, H2BC26, RNF187, ENSG00000279306, RNA5SP18, RHOU, LINC02815, RAB4A,
RAB4A-AS1, CCSAP, RN7SKP276, NUP133, ENSG00000223635, ABCB10, URB2, COG2, TTC13, GNPAT, FSAF1, SPRTN, EXOC8, ENSG00000287450, EGLN1, TSNAX, TSNAX-DT, TSNAX-DISC1, ENSG00000287856, DISC1, SIPA1L2, MAP10, RNU4-77P, COA6, COA6-AS1,
ENSG00000228044, LINC01132, LNCATV, LINC01348, AL732292.2, TOMM20, SNORA14B, RBM34, ENSG00000289114, ARID4B, GGPS1, TBCE, B3GALNT2, LYST, GPR137B, LGALS8, LGALS8-AS1, MTR, ENSG00000289628, FMN2, RGS7, LOC124904601, AL359764.2, KMO, RPL6P3,
EXO1, ENSG00000288723, PLD5, SDCCAG8, CEP170, AKT3, LINC02774, CATSPERE, DESI2, COX20, BX323046.2, DRC8, ENSG00000272195, RNU1-132P, KIF26B, SMYD3-AS1, TFB2M, CNST, AL591848.3, SCCPDH, AHCTF1, ZNF670-ZNF695, ZNF670, LINC02897, ENSG00000227671,
ZNF496, ZNF496-DT, ENSG00000289728, ENSG00000226191, ENSG00000289367, SH3BP5L, MIR3124, ZNF672, PGBD2, ZMYND11, GTPBP4, AL359878.1, IDI2, WDR37, IDI1, ADARB2, ENSG00000289882, KLF6, ENSG00000288755, LINC00705, MANCR, NET1, RN7SL445P, ENSG00000242147, TASOR2,
GDI2, AL596094.1, FBH1, ANKRD16, PFKFB3, PFKFB3-AS1, PRKCQ, PRKCQ-AS1, SFMBT2, ENSG00000278982, ENSG00000289239, TAF3, GATA3, GATA3-AS1, AL390835.1, ENSG00000289920, UPF2, DHTKD1, CDC123, NUDT5, CAMK1D, OPTN, CCDC3, ENSG00000289266, MCM10,
PHYH, SEPHS1, ENSG00000289585, PRPF18, ENSG00000229751, ENSG00000235410, FAM107B, LOC105376429, MEIG1, ACBD7, TRDMT1, VIM, HACD1, STAM, STAM-DT, NSUN6, ARL5B, MALRD1-AS1, NEBL, ENSG00000231920, MIR1915, AL358780.1, MLLT10, DNAJC1, ENSG00000279631,
COMMD3, COMMD3-BMI1, AL158211.3, KIAA1217, ENSG00000277563, PRTFDC1, AL512598.1, ENSG00000285859, ENKUR, THNSL1, PDSS1, SELENOOLP, ENSG00000279212, ANKRD26, MASTL, YME1L1, ACBD5, AL160291.1, MPP7, ENSG00000282996, SVIL-AS1, LOC105376473, ENSG00000289386, MAP3K8, ENSG00000289874,
AL590068.1, ZNF438, AL359546.1, ZEB1, ZEB1-AS1, LOC124906892, ENSG00000289412, ARHGAP12, KIF5B, EPC1, CCDC7, ENSG00000286409, ITGB1, ITGB1-DT, CREM, AL392046.1, CCNY, ENSG00000271335, NAMPTP1, ZNF248, ENSG00000236514, ZNF33A, LOC441666, LINC00839, ZNF37BP,
ZNF33B, LOC105378268, LINC02632, ENSG00000259869, BMS1, LINC02623, LINC01264, ENSG00000285712, HNRNPF, ENSG00000230555, ZNF487, ZNF485, CAP1P2, ZNF32, RASSF4, TMEM72-AS1, AL353801.3, ZNF22-AS1, ZNF22, ENSG00000277757, MARCHF8, ZFAND4, NCOA4, LINC00842, ZNF488,
ENSG00000254929, MAPK8, ARHGAP22, TMEM273, DRGX, ERCC6, CHAT, SLC18A3, C10orf53, OGDHL, TIMM23B-AGAP6, TIMM23B, PARG, SGMS1, ENSG00000226200, ASAH2B, AL589794.2, PRKG1, AC022537.1, ENSG00000289270, ENSG00000285958, FAM13C, AC026391.1, SLC16A9, CCDC6,
ANK3, RHOBTB1, LOC107984236, LINC00845, TMEM26, TMEM26-AS1, CABCOCO1, ZNF365, ENSG00000285837, LOC283045, ADO, NRBF2, JMJD1C, LOC124902439, ENSG00000228065, CTNNA3, DNAJC12, AL133551.1, HERC4, ATOH7, HNRNPH3, PBLD, RUFY2, DNA2, SLC25A16,
TET1, CCAR1, STOX1, KIFBP, HK1, COL13A1, MACROH2A2, TYSND1, SAR1A, PPA1, LRRC20, ENSG00000280401, ADAMTS14, CDH23-AS1, PSAP, ENSG00000289592, CHST3, ASCC1, ANAPC16, DDIT4, DDIT4-AS1, MICU1, P4HA1, NUDT13, ECD,
FAM149B1, DNAJC9, DNAJC9-AS1, ENSG00000288559, MRPS16, ENSG00000227540, ANXA7, PPP3CB, PPP3CB-AS1, USP54, AC073389.1, SYNPO2L-AS1, BMS1P4-AGAP5, GLUD1P3, BMS1P4, ENSG00000290737, SEC24C, LOC124902453, POFUT4, ENSG00000279689, ZSWIM8, NDST2, ENSG00000272916, AC063962.1, DUSP13B,
SAMD8, VDAC2, COMTD1, ZNF503, ZNF503-AS2, AC010997.3, ENSG00000225652, DLG5, ENSG00000233871, AC010163.1, AL356753.1, ZMIZ1-AS1, PPIF, ZCCHC24, AL512662.2, TMEM254, ENSG00000230091, PLAC9, PRXL2A, SH2D4B, GHITM, AL603756.1, MIR346, WAPL, WAPL-DT,
LDB3, BMPR1A, AC067750.1, RNU1-19P, MMRN2, ATAD1, CFL1P1, PTEN, KLLN, MLDHR, STAMBPL1, ACTA2-AS1, ACTA2, CH25H, LIPA, IFIT5, PANK1, PANK1-AS1, KIF20B, AL157400.3, RPP30, ENSG00000289512, PCGF5, HECTD2, HECTD2-AS1,
PPP1R3C, ENSG00000221042, CPEB3, MARCHF5, IDE, KIF11, HHEX, EXOC6, CEP55, FRA10AC1, PLCE1, NOC3L, PAWRP1, ENSG00000234026, SORBS1, ALDH18A1, TCTN3, CC2D2B, ENTPD1-AS1, CCNJ, TLL2, TM9SF3, LCOR, LOC112268065, ARHGAP19,
ARHGAP19-SLIT1, RRP12, AL355490.2, ZDHHC16, EXOSC1, MMS19, UBTD1, HOGA1, ENSG00000249967, AVPI1, MARVELD1, ZFYVE27, SFRP5, CRTAC1, R3HCC1L, PYROXD2, HPS1, HPS1-AS1, ENSG00000289758, CNNM1, GOT1, GOT1-DT, SLC25A28, ENSG00000260475, ENTPD7,
AL133353.1, COX15, CUTC, ENSG00000285932, CYP2C23P, ERLIN1, CHUK, ENSG00000227492, CWF19L1, SCD, ENSG00000231188, SEC31B, NDUFB8, ENSG00000255339, HIF1AN, KAZALD1, KAZALD1-DT, ENSG00000288844, BTRC, POLL, DPCD, FBXW4, AC010789.2, HPS6, NFKB2,
CUEDC2, C10orf95, C10orf95-AS1, SLC68A1, ACTR1A, ARL3, SFXN2, ENSG00000166272, BORCS7, ENSG00000270316, AL358790.1, AS3MT, CNNM2, LOC107984265, NT5C2, ENSG00000229256, PCGF6, PDCD11, ATP5MK, SH3PXD2A, STN1, SLK, ENSG00000289744, LOC102724351, SFR1,
GSTO1, GSTO2, MIR4482, CFAP58, CFAP58-DT, AL589166.1, SORCS1, ADD3, ADD3-AS1, MXI1, DUSP5, LOC105378482, SMC3, RBM20, PDCD4, SHOC2, BBIP1, GPAM, ZDHHC6, VTI1A, CASP7, NHLRC2, DCLRE1A, CCDC186, MIR2110,
ABLIM1, HSPA12A, FAM204A, LINC00867, PRLHR, AL139407.1, CACUL1, EIF3A, ENSG00000289126, SFXN4, PRDX3, MIR4681, RGS10, TIAL1, INPP5F, MCMBP, SEC23IP, LINC01561, WDR11, WDR11-DT, LINC01153, FGFR2, ATE1, ENSG00000226864, NSMCE4A,
TACC2, PSTK, IKZF5, ACADSB, BUB3, EEF1AKMT2, ENSG00000258539, ABRAXAS2, ENSG00000214807, AL731577.2, ENSG00000289280, CTBP2, AL157888.1, RPS27P18, EDRF1, EDRF1-DT, AL158835.2, DOCK1, MKI67, MGMT, AL355531.1, C10orf143, GLRX3, AL162274.1, DPYSL4,
ENSG00000235010, STK32C, ENSG00000226900, KNDC1, VENTX, FUOM, PAOX, CYP2E1, BET1L, RIC8A, IFITM5, SIGIRR, ANO9, PTDSS2, RNH1, HRAS, IRF7, TALDO1, SLC25A22, PANO1, RPLP2, CRACR2B, CD151, AP006621.1, AP006623.1,
CHID1, AP2A2, BRSK2, DUSP8, IFITM10, AC051649.1, IGF2, AC132217.2, CD81, CD81-AS1, KCNQ1, ENSG00000275666, KCNQ1OT1, COX6CP18, ENSG00000274740, CARS1, AC108448.3, MRGPRG-AS1, FAM86GP, PGAP2, RHOG, STIM1, STIM1-AS1, AC090587.2, RRM1,
OR51D1, ENSG00000290651, OR52N2, FHIP1B, CNGA4, SMPD1, APBB1, TAF10, TPP1, AC091564.6, ZNF214, NLRP14, PPFIBP2, SYT9-AS1, AC107884.2, TUB, RIC3, RIC3-DT, LMO1, STK33, TRIM66, RPL27A, DENND2B, ENSG00000255159, AKIP1,
TMEM9B, ENSG00000254860, DENND5A, TMEM41B, IPO7, AC132192.1, ZNF143, ZNF143-AS1, WEE1, ENSG00000289518, SWAP70, LINC02709, SBF2, AMPD3, IRAG1, CTR9, EIF4G2, LOC101928053, ZBED5, ZBED5-AS1, LINC02752, ENSG00000289976, GALNT18, USP47, AC124276.1,
ENSG00000255400, AC013762.1, BMAL1, ENSG00000290083, BTBD10, AC021269.3, FAR1, CYP2R1, CALCP, CALCA, AC087379.2, ENSG00000254789, AC009869.1, LINC02682, PLEKHA7, ENSG00000290957, RPS13, PIK3C2A, NUCB2, KCNC1, SAAL1, ENSG00000255254, SAA3P, HPS5, GTF2H1,
LDHA, TSG101, ENSG00000289499, SPTY2D1, TMEM86A, ENSG00000254966, ZDHHC13, E2F8, NAV2-AS4, NAV2, DBX1, PRMT3, ENSG00000171714, GAS2, BBOX1-AS1, BDNF, METTL15, ARL14EP, ARL14EP-DT, MPPED2, DNAJC24, DCDC1, LOC124902847, RCN1, QSER1,
DEPDC7, TCP11L1, CSTF3, CSTF3-DT, HIPK3, ENSG00000254537, C11orf91, CD59, ENSG00000284969, FBXO3, LINC02722, LMO2, CAPRIN1, CAT, ENSG00000255427, PDHX, APIP, SLC1A2, PAMR1, TRIM44, COMMD9, RAG1, TRAF6, ENSG00000280331, IFTAP,
RAG2, ENSG00000279004, TTC17, AC087276.2, HSD17B12, ACCS, CD82, AC010768.2, PRDM11, ENSG00000255267, AC018716.2, LINC02716, SLC35C1, CRY2, FREY1, AC068385.1, PEX16, AC116021.1, CREB3L1, DGKZ, MDK, AMBRA1, ATG13, HARBI1, CKAP5,
LRP4-AS1, CSTPP1, DDB2, MYBPC3, MIR4487, CELF1, PTPMT1, KBTBD4, NDUFS3, AGBL2, NUP160, LINC02735, CNOT12, SSRP1, PRG2, AP002893.1, SLC43A1, TIMM10, UBE2L6, SERPING1, YPEL4, CLP1, ZDHHC5, MED19, TMX2,
TMX2-CTNND1, CTNND1, ZFP91, ENSG00000255073, ENSG00000255265, FAM111B, ENSG00000289635, LINC02739, ENSG00000255139, AP000640.1, STX3, MRPL16, CCDC86, AP000777.2, PRPF19, ENSG00000257052, TMEM109, TMEM109-DT, ENSG00000256196, VPS37C, TKFC, DDB1, TMEM138, CYB561A3, TMEM216,
SAXO4, AP003559.1, DAGLA, MYRF-AS1, FADS1, FADS2, FADS3, BEST1, FTH1, ENSG00000279491, EEF1G, ENSG00000289562, TUT1, ENSG00000255508, MTA2, ROM1, EML3, GANAB, LBHD1, UQCC3, UBXN1, BSCL2, TTC9C, HNRNPUL2, HNRNPUL2-BSCL2,
POLR2G, NXF1, STX5, STX5-DT, TEX54, WDR74, RNU2-2, SLC3A2, SNHG1, SNORD25, SNORD27, SNORD26, ATL3, RTN3, ZFTA, SPINDOC, MARK2, RNU6-1306P, RCOR2, NAA40, OTUB1, FLRT1, AP000721.2, AP006333.1, TRPT1,
NUDT22, VEGFB, AP001453.1, FKBP2, LOC114841035, PPP1R14B, PPP1R14B-AS1, BAD, GPR137, KCNK4, KCNK4-CATSPERZ, ESRRA, RPS6KA4, AP003774.1, NRXN2, RASGRP2, PYGM, SF1, ENSG00000269038, MAP4K2, MEN1, ATG2A, PPP2R5B, MAJIN, BATF2,
ARL2, ARL2-SNX15, SNX15, SAC3D1, CDCA5, ZFPL1, VPS51, TM7SF2, AP003068.1, ZNHIT2, AP003068.3, ENSG00000278952, MRPL49, FAU, SYVN1, CAPN1, CAPN1-AS1, CDC42EP2, LOC105369344, TIGD3, ENSG00000289231, SLC25A45, ENSG00000289883, AP000769.6, SCYL1,
LTBP3, ENSG00000279093, ZNRD2, ENSG00000260233, MAP3K11, PCNX3, SIPA1, RELA, RELA-DT, KAT5, RNASEH2C, SNX32, MUS81, CFL1, DRAP1, C11orf68, SART1, BANF1, EIF1AD, SF3B2, PACS1, AP006287.2, KLC2, LOC124902694, ENSG00000254762,
YIF1A, AP001107.3, ENSG00000289560, RIN1, BRMS1, AP001107.5, MRPL11, DPP3, ENSG00000255517, ZDHHC24, ACTN3, RBM14, RBM14-RBM4, RBM4, RBM4B, SPTBN2, RCE1, C11orf86, SYT12, KDM2A, ANKRD13D, SSH3, AP001885.2, POLD4, AP003419.2,
RAD9A, RPS6KB2, CORO1B, AIP, GSTP1, NDUFV1, NDUFV1-DT, NUDT8, FAM86C2P, UNC93B1, ALDH3B1, AP002807.1, KMT5B, C11orf24, LOC105369363, PPP6R3, CPT1A, ENSG00000250508, IGHMBP2, MRPL21, MRGPRF, TPCN2, ENSG00000260877, CCND1, AP007216.1,
AP007216.2, ANO1, AP003555.2, FADD, CTTN, ENSG00000246889, SHANK2, KRTAP5-14P, FAM86C1P, ENSG00000291186, ALG1L9P, PHOX2A, AP000593.4, CLPB, PDE2A-AS1, ENSG00000256007, ARAP1, STARD10, ENSG00000285693, P2RY6, ARHGEF17, RELT, FAM168A, RAB6A, AP002770.1,
PAAF1, COA4, DNAJB13, UCP2, AP003717.4, PPME1, PGM2L1, AP001085.1, MIR548AL, POLD3, RNF169, SPCS2, XRRA1, NEU3, ARRB1, RPS3, SNORD15A, SERPINH1, ENSG00000255326, AP001922.2, MAP6, DGAT2, DGAT2-DT, AP003031.1, UVRAG,
THAP12, GVQW3, LRRC32-AS1, AP001189.3, LRRC32, CAPN5, MYO7A, AQP11, CLNS1A, RSF1, AAMDC, USP35, KCTD21, FAM181B, PRCP, AP000893.2, C1DP5, PCF11, ANKRD42, CCDC90B, ENSG00000255234, ENSG00000250257, DLG2, LOC124902727, TMEM126B,
TMEM126A, CCDC89, SYTL2, PICALM, ENSG00000254699, HIKESHI, RAB38, CTSC, LOC101929174, NAALAD2, LINC02756, SLC36A4, CEP295, VSTM5, PANX1, MRE11, ANKRD49, FUT4, PIWIL4-AS1, AMOTL1, SRSF8, ENDOD1, SESN3, ENSG00000245552, FAM76B,
CEP57, MTMR2, CEP126, CFAP300, ENSG00000270868, BIRC2, ENSG00000288833, AP001486.2, DYNC2H1, PDGFD, GRIA4, RNU4-55P, MSANTD4, ELMOD1, SLC35F2, RAB39A, C11orf65, RNA5SP349, C11orf87, FDX1, ARHGAP20, SIK2, PPP2R1B, ALG9, CFAP68,
FDXACB1, ENSG00000258529, DIXDC1, DLAT, PIH1D2, NKAPD1, AP003100.2, ENSG00000288070, NCAM1, ENSG00000227487, TTC12, TTC12-DT, ZW10, HTR3B, RBM7, C11orf71, ENSG00000255663, CADM1, AP003174.1, ENSG00000256717, ENSG00000279771, ZPR1, APOC3, PAFAH1B2, ENSG00000254678,
SIDT2, CEP164, AP000892.1, AP000757.2, SCN4B, UBE4A, ATP5MG, AP001267.1, ENSG00000285827, KMT2A, AP001267.2, TMEM25, TTC36-AS1, IFT46, PHLDB1, ENSG00000255239, DDX6, AP004609.3, UPK2, CENATAC, ENSG00000255121, RPS25, TRAPPC4, ENSG00000283704, HYOU1,
VPS11, LOC124902769, HMBS, H2AX, HINFP, ABCG4, NLRX1, DRC12, MCAM, RNF26, C1QTNF5, USP2-AS1, USP2, NECTIN1-AS1, NECTIN1, ENSG00000254854, ENSG00000288047, ARHGEF12, TBCEL, SC5D, SORL1-AS1, MIR100HG, UBASH3B, JHY, AP001970.1,
GRAMD1B, SCN3B, ZNF202, ENSG00000290080, VWA5A, FYRD1, SPA17, SIAE, NRGN, MSANTD2, MSANTD2-AS1, ROBO3, ENSG00000254943, CCDC15, CCDC15-DT, RNU6-321P, STT3A, ENSG00000149557, CHEK1, ENSG00000288907, HYLS1, DDX25, PUS3, CDON, RPUSD4,
SIRAL1, FOXRED1, SRPRA, TIRAP, ST3GAL4, GSEC, ENSG00000254607, LINC02098, ENSG00000289093, FLI1, KCNJ5, KCNJ5-AS1, TP53AIP1, ARHGAP32, TMEM45B, NFRKB, PRDM10, PRDM10-DT, APLP2, ADAMTS15, SNX19, ENSG00000279711, IGSF9B, VPS26B, NCAPD3,
ACAD8, THYN1, KDM5A, CCDC77, B4GALNT3, AC006205.1, NINJ2, RAD52, ERC1, AC004803.1, WNT5B, ENSG00000287698, LRTM2, AC005342.2, LINC00940, ENSG00000151067, ENSG00000256902, FKBP4, ENSG00000256030, ITFG2-AS1, ITFG2, ENSG00000258325, FOXM1, RHNO1, LOC124902860,
TULP3, AC125807.2, TSPAN9, ENSG00000291189, ENSG00000243507, RNU6-174P, TIGAR, ENSG00000272921, AKAP3, NDUFA9, ENSG00000255639, PLEKHG6, ENSG00000276718, VAMP1, NCAPD2, MRPL51, NOP2, LPAR5, ZNF384, ENSG00000289303, COPS7A, AC125494.3, ENSG00000288814, MLF2, PTMS,
TPI1, LRRC23, ENSG00000111671, RPL13P5, ENO2, ATN1, C12orf57, RNU7-1, U47924.2, LPCAT3, C1S, C1RL, C1RL-AS1, CLSTN3, AC018653.3, AC018653.4, PEX5, AC018653.1, SLC2A14, FOXJ2, NECAP1, ENSG00000279865, FAM66C, FAM86FP, AC092745.5,
M6PR, ENSG00000214826, LOC374443, LOC105369728, ENSG00000291107, GABARAPL1, MAGOHB, SMIM10L1, AC134349.1, DDX55P1, RNU7-60P, LRP6, MANSC1, BORCS5, LOH12CR2, CREBL2, GPR19, CDKN1B, DDX47, GPRC5A, FAM234B, AC007655.1, EPS8, DERA, PYROXD1,
C2CD5, ENSG00000250166, AC023510.1, DNAI7, ETFRF1, AC087239.1, ENSG00000289928, ENSG00000279173, LMNTD1, AC022509.3, AC023051.1, ITPR2, INTS13, FGFR1OP2, MED21, STK38L, MRPS35, ENSG00000256377, KLHL42, MANSC4, CCDC91, AC022364.1, FAR2, FAR2-AS1, ERGIC2,
AC009320.1, TMTC1, IPO8, AC012673.1, CAPRIN2, LINC00941, AC010198.1, PPIAP44, TSPAN11, ENSG00000226472, DDX11, DDX11-AS1, SINHCAF, LINC02387, DENND5B, ETFBKMT, AMN1, AMN1-AS1, RESF1, ENSG00000255760, BICD1, BICD1-AS1, FGD4, DNM1L, YARS2,
AC087588.3, ALG10, CPNE8, ENSG00000257718, KIF21A, LRRK2, LINC01779, AC090630.1, PRICKLE1, PUS7L, IRAK4, TWF1, ANO6, ENSG00000273015, AC009464.1, SCAF11, ENSG00000289046, SLC38A2, SLC38A4-AS1, RPAP3, ENSG00000257433, HDAC7, AC121338.1, VDR, AC121338.2,
SENP1, PFKM, CCDC184, ENSG00000279875, ENSG00000269514, ZNF641, AC090115.1, CACNB3, DDX23, DDN, PRKAG1, KMT2D, RHEBL1, ENSG00000258017, PRPH, DNAJC22, MCRS1, FMNL3, TMBIM6, NCKAP5L, BCDIN3D-AS1, BCDIN3D, FAIM2, AQP6, RACGAP1,
SMARCD1, LIMA1, DIP2B, TMT1A, SLC11A2, LETMD1, CSRNP2, TFCP2, DAZAP2, SMAGP, GALNT6, SLC4A8, SLC4A8-AS1, AC068987.2, ACVR1B, TAMALIN, NR4A1, ATG101, AC025259.1, KRT8, TNS2, TNS2-AS1, SPRYD3, IGFBP6, CSAD,
ZNF740, RARG, ESPL1, MYG1, MYG1-AS1, AAAS, SP1, PRR13, ENSG00000257379, PCBP2, MAP3K12, TARBP2, AC023509.3, ATF7, ATF7-NPFF, CALCOCO1, LINC03233, HOXC13, HOXC4, ENSG00000273046, FLJ12825, ENSG00000250432, LINC02381, CBX5, COPZ1,
ENSG00000258086, AC079313.2, ENSG00000289854, ZNF385A, AC009779.5, BLOC1S1, ENSG00000258311, CD63, DNAJC14, TMEM198B, PYM1, CDK2, PMEL, AC025162.1, RAB5B, SUOX, IKZF4, ERBB3, PA2G4, ZC3H10, AC034102.7, ESYT1, AC034102.6, MYL6B, SMARCC2,
AC073896.4, RNF41, ANKRD52, COQ10A, CS, ENSG00000257303, PAN2, ENSG00000274823, SPRYD4, GLS2, ENSG00000285528, BAZ2A, ATP5F1B, SNORD59A, PTGES3, NACA, HSD17B6, PRIM1, STAT6, LRP1-AS, SHMT2, AC137834.2, COXFA4L2, LOC124902947, ARHGAP9,
MARS1, DDIT3, MIR616, LOC128125814, MBD6, PIP4K2C, DTX3, ARHGEF25, B4GALNT1, OS9, AGAP2-AS1, TSPAN31, MARCHF9, CYP27B1, METTL1, EEF1AKMT3, ENSG00000257921, TSFM, CTDSP2, LINC03235, ATP23, USP15, MIR6125, MON2, DPY19L2,
SRGAP1, LEMD3, LOC124902953, LLPH, LLPH-DT, TMBIM4, ENSG00000228144, CAND1, LINC02420, SAXO6, ENSG00000251301, RAP1B, ENSG00000289173, NUP107, LOC100507250, SLC35E3, MDM2, YEATS4, FRS2, CCT2, MIR3913-1, MIR3913-2, CNOT2, PRANCR, KCNMB4,
PTPRR, TSPAN8, LGR5, FAABTP, AC011601.1, RAB21, TBC1D15, GLIPR1L2, KRR1, BBS10, OSBPL8, ENSG00000257526, ZDHHC17, CSRP2, E2F7, SYT1, PPP1R12A, PPP1R12A-AS1, PPFIA2, SLC6A15, MGAT4C, AC010196.1, RLIG1, TMTC3, CEP290,
KITLG, ENSG00000252850, LOC105369885, ENSG00000139323, POC1B-GALNT4, ATP2B1, ATP2B1-AS1, EEA1, NUDT4, UBE2N, MRPL42, SOCS2, SOCS2-AS1, CRADD, PLXNC1, AC073655.3, CEP83, CEP83-DT, MIR5700, ENSG00000257847, NDUFA12, NR2C1, VEZT, FGD6, ENSG00000289510,
METAP2, NTN4, SNRPF, SNRPF-DT, AMDHD1, CCDC38, LTA4H, RN7SL88P, CDK17, CFAP54, NEDD1, RNU4-41P, LINC02453, TMPO, TMPO-AS1, SLC25A3, APAF1, IKBIP, ARL1, AC063948.1, CHPT1, DRAM1, WASHC3, NUP37, PARPBP,
ASCL1, NT5DC3, ENSG00000257327, HSP90B1, TTC41P, MIR3652, TDG, UQCC6, ENSG00000288744, GLT8D2, HCFC2, TXNRD1, CHST11, NOPCHAP1, ALDH1L2, WASHC4, APPL2, CKAP4, TCP11L2, POLR3B, RIC8B, ENSG00000257545, TMEM263, TMEM263-DT, MTERF2,
CRY1, AC078929.1, CMKLR1, TMEM119, SELPLG, CORO1C, SVOP, ENSG00000279630, USP30, ALKBH2, UNG, AC007637.1, ACACB, KCTD10, UBE3B, MVK, MMAB, TCHP, C12orf76, IFT81, ATP2A2, ANAPC7, ARPC3, GPN3, FAM216A,
VPS29, RAD9B, ENSG00000278993, PPTC7, TCTN1, HVCN1, CCDC63, VHRT, LINC01404, PHETA1, LINC02356, ATXN2, ATXN2-AS, BRAP, ACAD10, ENSG00000257767, ALDH2, MAPKAPK5, MAPKAPK5-AS1, ENSG00000292259, ERP29, TMEM116, NAA25, TRAFD1, PTPN11,
RPH3A, DTX1, DDX54, RITA1, DRC10, TPCN1, MIR6762, SDSL, LINC01234, AC078880.1, AC078880.2, AC009387.1, AC079384.2, SPRING1, RNFT2, ENSG00000290033, FBXW8, AC083806.2, ENSG00000257465, WSB2, VSIG10, PEBP1, HSPB8, LINC00934, PRKAB1,
PRKAB1-AS1, CIT, BICDL1, GCN1, RPLP0, PXN-AS1, AC004263.1, PXN, RNU4-2, PLA2G1B, COX6A1, ENSG00000111780, TRIAP1, GATC, DYNLL1, NRAV, COQ5, CABP1, MLEC, AC069234.4, C12orf43, ENSG00000279001, P2RX7, P2RX4, CAMKK2,
ANAPC5, RNF34, KDM2B, TMEM120B, AC084018.1, PSMD9, ENSG00000256950, AC069503.4, LRRC43, DIABLO, LOC128125816, VPS33A, ENSG00000256861, CLIP1, ENSG00000289831, ZCCHC8, AC127002.2, DENR, ABCB9, OGFOD2, ENSG00000256028, MPHOSPH9, MTRFR, CDK2AP1, KMT5A,
SNRNP35, RILPL1, TMED2, ENSG00000247373, DDX55, GTF2H3, EIF2B1, TCTN2, AC068790.4, CCDC92, ZNF664, ENSG00000274874, ENSG00000178882, ENSG00000255965, ENSG00000279071, NCOR2, UBC, MIR5188, DHX37, BRI3BP, AC079949.1, AC079949.2, AC079949.5, SLC15A4, RIMBP2
